Organism: Mus musculus
Source: Mouse Genome Informatics, Mammalian Phenotype annotations of single-gene genotypes

Genes whose perturbation gives this phenotype (18):
- Cdh5 (cadherin 5): Cdh5<tm1Hub>/Cdh5<tm1Hub> PMID:10207135
- Chm (CHM Rab escort protein): Chm<tm1Jvdh>/Chm<+> PMID:15242790; Chm<tm1Jvdh>/Y PMID:15242790
- Crb2 (crumbs family member 2): Crb2<tm1Vlcg>/Crb2<tm1Vlcg> PMID:22072575
- Cripto (cripto, EGF-CFC family member): Cripto<tm1Eda>/Cripto<tm1Eda> PMID:9876177
- Eng (endoglin): Eng<tm1Mle>/Eng<tm1Mle> PMID:10562296
- Fbxw7as1 (F-box and WD-40 domain protein 7 antisense transcript 1): Fbxw7as1<tm1Opaz>/Fbxw7as1<tm1Opaz> PMID:16293765
- Flt1 (FMS-like tyrosine kinase 1): Flt1<tm1Jrt>/Flt1<tm1Jrt> PMID:7596436
- Furin (furin, paired basic amino acid cleaving enzyme): Furin<tm1Ajmr>/Furin<tm1Ajmr> PMID:9811571
- Hus1 (HUS1 checkpoint clamp component): Hus1<tm1Led>/Hus1<tm1Led> PMID:10921903
- Mttp (microsomal triglyceride transfer protein): Mttp<tm1Sgy>/Mttp<tm1Sgy> PMID:9671739
- Npm1 (nucleophosmin 1): Npm1<tm1Ppp>/Npm1<tm1Ppp> PMID:16007073
- Rapgef2 (Rap guanine nucleotide exchange factor (GEF) 2): Rapgef2<tm1.1Tkat>/Rapgef2<tm1.1Tkat> PMID:17826737
- Rnf7 (ring finger protein 7): Rnf7<Gt(XE423)Byg>/Rnf7<Gt(XE423)Byg> PMID:22118770
- Rnh1 (ribonuclease/angiogenin inhibitor 1): Rnh1<tm1Rall>/Rnh1<tm1Rall> PMID:29408805
- Tnrc6a (trinucleotide repeat containing 6a): Tnrc6a<Gt(XE786)Byg>/Tnrc6a<Gt(XE786)Byg> PMID:22187428
- Vegfa (vascular endothelial growth factor A): Vegfa<tm1Gne>/Vegfa<+> PMID:8602242
- Zfat (zinc finger and AT hook domain containing): Zfat<tm1Sawa>/Zfat<tm1Sawa> PMID:20660741
- Zfp36l1 (zinc finger protein 36, C3H type-like 1): Zfp36l1<tm1Seb>/Zfp36l1<tm1Seb> PMID:17013884

Further genes annotated to more specific terms (14):
Bmp4 Csk Elp1 Etv2 F5 Fgfr1 Fn1 Kdr Ldb1 Lmo2 Plcg1 Tal1 Tfpi Yap1

Phenotype: abnormal visceral yolk sac blood island morphology
any structural anomaly of the masses of developing blood cells attached to endothelium in the yolk sac
Identifier: MP:0011204
Parent terms: is a abnormal visceral yolk sac mesenchyme morphology
Child terms with annotated genes: absent visceral yolk sac blood islands (14)
